Set: RESPONSE TO QUETIAPINE IN SCHIZOPHRENIA
Species: Homo sapiens
Database: Enrichr library GWAS Catalog 2025
Set type: genes mapped to variants associated with a trait
Resource: https://www.ebi.ac.uk/gwas

Genes (12):
ATOSB, DNAJB5, EMX2, GALNT10, IGF1, PIGO, RGS13, RGS2, SLC10A2, SPATA31G1, SPOCK1, VCP
